WT1-AS (Homo sapiens): relations recorded in MSigDB transcription factor motif sets

WT1-AS has its expression controlled by AR; HOXA4; KLF12; MECOM; MEF2A; MYOD1; NR3C1; PAX2; PGR; SP1; TCF3; VSX1; ZEB1.